Organism: Homo sapiens
Source: ChEA3 tissue library, retina
Content: genes co-expressed with the factor in samples of this tissue

Co-expressed genes (300):
ZNF726, ZNF257, ZNF724, ZNF100, ZNF826P, ZNF66, ZNF85, CRLF3, ZNF850, ZNF431, ZNF99, OR10G6, ZNF891, PIWIL2, ZNF527, CTCFL, CSPG4P12, FLVCR1, SERPINA10, MMS22L, ZNF562, RAD51C, RBM28, B4GALNT2, ZNF971P,
ZNF793, XRCC2, NPM1P43, MSH5, TIMM50, ACBD7, CFLAR, CCDC144CP, ZNF43, RP11-10O17.1, CCDC144BP, ASRGL1, ZNF788P, FAM106A, CEP152, ZNF519, ZNF506, LIN28A, RP11-551L14.4, ZNF445, EEF1A1P27, METTL8, PGBD2, ZNF829, GPR82,
CMSS1, SFXN2, CCDC150, CNTNAP3B, ZNF695, MDM4, ALG13, SRD5A1, UGT8, ZNF813, SLC1A6, ZIK1P1, ERVW-1, ZNF430, RP11-308D16.2, ZNF493, SMIM8, RP11-484L7.2, ZNF121, SYT15, ZNF665, CFP, MPV17L, ZNF675, ADGRE2,
ZNF814, ZNF273, ARL17B, ASB3, SMG1P7, NFX1, CRIPTO, KB-1205A7.1, SFT2D2, ASPA, REL, PAX5, SHISA9, ARL17A, DNM1P51, ADAT2, ODF2L, CEP43, ZC3H11D, ZNF557, RP11-59O2.1, NBPF9, ZNF566, FAM111B, TIGD1,
POLR1HASP, SCLY, ZNF585B, ZSCAN30, TAF8, VPS13B, PUS7L, ZNF766, KLF8, ZNF383, TBC1D7, EP400P1, PPHLN1, ZNF530, RP3-449O17.1, MX2, CTD-2554C21.2, CFAP69, NEU3, RFX2, DNTTIP2, VNN3P, CLEC4E, CYB5R4, MRPS5,
ZNF471, SLC3A1, RP11-313J2.1, CHRNA7, ZNF429, PAXIP1, SPC25, RP11-369G6.2, ZNF347, DYNAP, RP11-504P24.3, L2HGDH, PDCD6IPP2, HELB, HLA-L, ZBTB25, ZBP1, LCLAT1, ZBTB8B, ZNF286B, TPH2, ZNF26, BNIP3P37, CLIC2, MTRFR,
ZNF681, TMC2, FGF13, ATP5F1AP10, ZNF571, TTC7B, SLC35D4, ANKRD20A5P, SLC16A7, MYO1F, CYP3A5, ANKRD36BP2, PARP15, TFPI, ZNF101, FIRRM, SIGLEC10, RHEX, WDPCP, RNASEH2B, MYORG, CRYBB2P1, CLLU1, RP11-512F24.1, CCDC122,
MYLK3, ADH4, DUSP18, GINS3, RASEF, LINC02210, SNX6P1, RP11-963H1.1, CHMP1B2P, SKA1, ZNF529, INTU, AL023806.1, ALG11, HLA-DQA1, AGO2, TECRL, ANKRD20A19P, HNRNPA1P54, ZNF670-ZNF695, RP11-124L9.2, NBPF1, ADAM32, MORC4, TFAP4,
DELEC1, GALR1, ZNF90, CYB5R5, R3HDM2P2, RP11-574M7.1, RP11-454F8.2, TPM3P9, CCDC144A, SLC35E3, CCDC125, GK5, EFHC1, F2RL3, RPS6KA5, TEX10, CLN5, RP11-390M11.1, XAF1, TMEM212, ABCC13, PCDHA4, ZNF611, ZNF208, TRAPPC3L,
SLC26A8, C3orf62, SCIMP, CYSLTR1, FAM228B, DNAJC10, ORC4, CDK4P1, MEMO1P3, KLRD1, PGM5P2, ZNF667, CTC-258N23.3, OR7A5, EPB41L4A, ZNF585A, AP4S1, TBC1D8, SMYD4, ACSF3, ITPRIPL1, RP11-1023L17.2, PLIN5, AC024560.3, APOL4,
FUT2, ACSM2B, ACSBG1, LCN15, CCDC169, GPLD1, LINS1, FCN1, ZNF730, WTIP, GOLGA2P11, ESR2, CYP1A2, ANKRD20A4P, FBXO15, NXNL2, GSTM2, SPRYD4, NEDD4, CFAP74, LINC00431, RP11-159D12.5, RGS13, SZT2, SHC4,
PDE3B, ZNF169, ZNF234, WFDC11, IRAK1BP1, ZNF37A, SAYSD1, STXBP4, KATNAL2, CPN2, AC010287.1, FBXL20, EIF4E, SLC25A40, FABP2, FTO, ZNF621, RAD51D, ZBTB8A, KYNU, RP11-809N15.3, MUC4, DGKH, IGFL2, TMPRSS11B

Transcription factor: ZNF492 (zinc finger protein 492)
